Gene list: neuroblast development (GO:0014019)
Species: Drosophila melanogaster
Database: FlyEnrichr library GO Biological Process GeneRIF
Set type: genes linked to the term through PubMed papers that mention both

Genes (12):
Kr, ey, ban, Syp, Imp, Egfr, barc, cno, Dcr-1, scrib, mir-7, dap
